# KCNS1

Organism: Homo sapiens
Source: miEAA, NPInter mature

microRNAs (7):
hsa-miR-1228-3p, hsa-miR-2053, hsa-miR-329-3p, hsa-miR-331-3p, hsa-miR-362-3p, hsa-miR-377-3p, hsa-miR-425-3p
